Factor VII Deficiency
Homo sapiens, DisGeNET, all sources

UMLS: C0015503
Class: Disease or Syndrome

Score 0.3 or more (1):
F7

Score below 0.1, mostly text-mined (9):
- HNF4A (hepatocyte nuclear factor 4 alpha)
- EGF (epidermal growth factor)
- F2 (coagulation factor II, thrombin)
- ATP7B (ATPase copper transporting beta)
- F9 (coagulation factor IX)
- F10 (coagulation factor X)
- FGB (fibrinogen beta chain)
- OAT (ornithine aminotransferase)
- RN7SL263P (RNA, 7SL, cytoplasmic 263, pseudogene)
